Gene list: PMC4801113 F2
Species: Homo sapiens
Database: Enrichr library PFOCR Pathways 2023
Study: PMC4801113
Set type: genes read from a pathway figure of a published paper
Resource: https://pfocr.wikipathways.org/

Genes (10):
BMP6, BMPR2, HAMP, HFE, IL6R, JAK1, SMAD4, STAT3, TFR2, TMPRSS6
